STAD syndrome
Mus musculus, Alliance of Genome Resources disease annotations

A syndrome characterized by a skeletal dysplasia consisting of advanced bone maturation, short and dysplastic bones, and disproportionate body measurements; facial dysmorphisms and dental anomalies; and neurodevelopmental delays ranging in severity from isolated fine motor delays to impaired intellectual development that has material basis in heterozygous mutation in the PTBP1 gene on chromosome 19p13.

Identifier: DOID:0070699
Synonyms: Masson-Paccaud-Vitobello syndrome; skeletal dysplasia, tooth anomalies, and developmental delay syndrome; STADS
Parent terms: is a autosomal dominant disease; is a bone development disease; is a syndrome; is a Neurodevelopmental Disorders; is a Tooth Abnormalities
Evidence codes: IEA electronic annotation

Associated genes (1):
- Ptbp1 (polypyrimidine tract binding protein 1): implicated via orthology, IEA based on PTBP1 (Hsa)
